# KLF7 (KLF transcription factor 7)

Organism: Homo sapiens
Source: ChEA3 tissue library, endocrine glands
Content: genes co-expressed with the factor in samples of this tissue

Co-expressed genes (300):
NCOA3, LVRN, MAGEC3, RP11-294C11.1, AC171558.3, RP11-294C11.7, RP11-697E23.1, SPANXC, COLEC10, CTD-2010I16.1, ARL14EPL, RP11-294C11.8, RND3, SPANXB1, OR4H6P, CBLIF, HAUS6P2, OR11J2P, IL13RA2, CLDN14, AC171558.2, OR4Q1P, SPANXD, SGCZ, RMND5A,
NAA11, CEBPB, MAGEB1, CTAG2, AC093616.4, DDX43P1, CCT5P1, RP5-1049G16.4, RP11-170N16.2, MID1, MMP3, TARDBPP1, LONRF2P1, CENPIP1, CPA4, ALX1, NIPAL4, RP11-95M15.2, RAB3B, BACH1, NLRP10, TP53TG5, GOLGA2P11, CTD-2083E4.5, AC005336.4,
MYEOV, SLC6A15, CTD-2287O16.3, CSN1S1, RP11-294C11.3, ANKRD50, UNC5D, PDE7B, MAGEB2, PTPRR, RP11-78F17.3, KLHL21, SETP6, FOXL1, TSC22D2, CCDC144NL, DKK3, CYP4F11, RPL18AP3, PSG6, MMP1, RP11-496I2.5, ANO3, ST13P12, CEACAMP10,
ANKRD33, RP11-294C11.11, OR11J5P, LA16C-60H5.7, OSBPL8, CYP4A22, NR1D1, SPANXA1, SPANXA2, KRT34, RNASEH1P1, GULP1, C11orf87, AC171558.1, DKK1, LINC00431, NF1P6, OR11H3P, OR51J1, TMED7-TICAM2, SPATA31C2, PSG11, RP11-341G5.2, RP11-618P13.1, RPS20P15,
DOK5, FOXC2, RPS3P2, CEP295NL, ADORA2B, RP11-193H5.2, TMPRSS11F, AC091813.2, IRS2, RPS19P6, RP11-299H22.3, LHX1, GTF2IP3, AC139712.2, CNOT6LP1, PALM2AKAP2, RP11-299H22.4, AC073109.2, SLC4A7, ZNF299P, POTEM, PRPF19P1, TNRC18P1, VWC2L, MAFG,
EPG5, TFF2, RNF103-CHMP3, RP11-290L1.4, RP11-345K9.3, ADAM20P3, FTH1P15, PTGES3P5, CEACAMP6, MCTP1, KLF7P1, ZBTB43, CTD-2533G20.1, TRIML1, IL24, CSN3, DNMT3B, SNX19P2, MAPK6, GABRQ, CDH13, AL356585.1, AL356585.2, AC133644.3, OR51K1P,
RP11-456J20.1, HIVEP1, UBE2V1P12, CSAG2, OR51A10P, WTAPP1, AL109923.1, PHF2P2, H1-6, RP11-288C17.1, MPP3, ANKRD30BP1, CSN2, IL20, PLPP4, XAGE1B, MMP13, SLFNL1, OR4F15, FNIP1, PSG7, RASSF8, PSG3, CH17-260O16.1, OR51I1,
OR4N4, RP11-472E5.3, SPATA16, EIF3FP1, ANGPTL2, RESF1, ACTR3BP4, SYS1, SERTAD2, UGT1A10, SMCR8, CDCP1, TIMP2, HNRNPA3P9, GNPDA1, STATH, RP11-781M16.1, FEM1C, OR52D1, IGHV1OR15-6, PYDC2, RP11-294C11.9, XAGE1A, OR11H13P, ZSWIM6,
RNF103, NAP1L4P1, VENTXP3, PMPCAP1, LITAF, RNF169, GJC1, OR51B4, TRIML2, GLI3, S1PR3, ZNF335, RFPL4A, CDK5R1, AC009303.3, TPD52L3, RP11-820K3.4, HTN3, CYCSP38, RPL7P18, USP24P1, RP11-551G24.2, AJAP1, SPRY4, RP11-142L1.3,
CREBRF, TNFSF9, ZNF280A, CEACAMP8, GNA13, PLEKHM1, ATG12, AMTN, CD177P1, RP11-397P13.6, OR4F14P, FKBP15, OR51B2, COL12A1, ANKRD20A7P, USP53, SOX5P1, TRIO, SERPINB7, NXF2B, CRY1, VTA1P2, GTF2IP6, SP4, RP11-460B17.1,
TMCC1P1, RP11-651J20.1, SQSTM1, ZPR1P1, CASP4, RP11-32B5.2, TEX13B, RP11-278I4.1, ULBP2, ITPRIP, TEKT4, KITLG, DUSP4, RPP40P1, OTUD3, F3, FOXD1, BMS1P22, NR1D2, BAGE2, CSF2, TENT4A, JARID2, RPSAP52, HMGA1P1,
RP11-983G14.5, LHFPL2, SH3TC2, MAPK6P3, OR51B8P, AC068491.3, UBTD2, TSPYL6, VGLL3, GADD45B, NGF, WSCD1, ZNF263, GRPR, ABHD5, RP11-526D8.7, RP11-305O4.2, CBX5P1, AC104389.31, RP11-983G14.2, RP11-200A13.1, MYOCD, SNX18P4, YOD1, ZFC3H1
